microRNA set: RTN4R
Species: Homo sapiens
Database: miEAA, NPInter mature

microRNAs (16):
hsa-miR-30a-3p hsa-miR-30e-3p hsa-miR-30b-3p hsa-miR-99a-3p hsa-miR-637 hsa-miR-153-3p hsa-miR-363-3p hsa-miR-1299 hsa-miR-302a-3p hsa-miR-10b-3p hsa-miR-586 hsa-miR-30c-1-3p hsa-miR-608 hsa-miR-10a-3p hsa-miR-30d-3p hsa-miR-448
